microRNA set: GO0045766 positive regulation of angiogenesis
Species: Homo sapiens
Database: miEAA, miRWalk GO mature

microRNAs (130):
- hsa-miR-423-5p
- hsa-miR-19b-1-5p
- hsa-miR-205-5p
- hsa-miR-615-3p
- hsa-miR-186-5p
- hsa-miR-505-3p
- hsa-miR-26a-5p
- hsa-miR-30b-5p
- hsa-miR-218-5p
- hsa-miR-181b-5p
- hsa-miR-29b-3p
- hsa-miR-195-5p
- hsa-miR-223-3p
- hsa-miR-338-3p
- hsa-miR-155-5p
- hsa-miR-34b-3p
- hsa-miR-34b-5p
- hsa-miR-103a-3p
- hsa-miR-34a-5p
- hsa-miR-424-5p
- hsa-miR-204-5p
- hsa-miR-150-5p
- hsa-miR-100-5p
- hsa-miR-191-5p
- hsa-miR-140-5p
- hsa-miR-143-3p
- hsa-miR-183-5p
- hsa-miR-200b-3p
- hsa-miR-133a-3p
- hsa-miR-20a-5p
- hsa-miR-877-3p
- hsa-miR-30a-5p
- hsa-miR-124-3p
- hsa-miR-181c-5p
- hsa-miR-200c-3p
- hsa-miR-29c-3p
- hsa-miR-132-3p
- hsa-miR-147a
- hsa-miR-421
- hsa-miR-361-5p
- hsa-miR-181d-5p
- hsa-miR-383-5p
- hsa-miR-19b-3p
- hsa-miR-98-5p
- hsa-miR-136-5p
- hsa-miR-330-3p
- hsa-miR-199b-5p
- hsa-miR-29a-3p
- hsa-miR-302d-3p
- hsa-miR-21-5p
- hsa-miR-126-3p
- hsa-miR-296-3p
- hsa-miR-193b-3p
- hsa-miR-208a-3p
- hsa-miR-484
- hsa-miR-335-5p
- hsa-miR-1260b
- hsa-miR-148b-3p
- hsa-let-7a-5p
- hsa-miR-181a-5p
- hsa-miR-145-5p
- hsa-miR-107
- hsa-miR-139-3p
- hsa-let-7d-5p
- hsa-miR-15a-5p
- hsa-miR-128-3p
- hsa-miR-18a-5p
- hsa-miR-378a-3p
- hsa-miR-92a-3p
- hsa-miR-92b-3p
- hsa-let-7b-5p
- hsa-miR-26b-5p
- hsa-miR-101-3p
- hsa-miR-200a-3p
- hsa-miR-20b-5p
- hsa-miR-519c-3p
- hsa-miR-134-5p
- hsa-miR-125b-5p
- hsa-miR-27a-3p
- hsa-miR-760
- hsa-miR-93-5p
- hsa-miR-221-3p
- hsa-miR-106a-5p
- hsa-miR-520g-3p
- hsa-miR-196a-5p
- hsa-miR-7-5p
- hsa-miR-590-3p
- hsa-miR-138-5p
- hsa-miR-31-5p
- hsa-miR-106b-3p
- hsa-miR-504-5p
- hsa-miR-32-5p
- hsa-miR-33a-5p
- hsa-miR-197-3p
- hsa-miR-19a-3p
- hsa-miR-301a-3p
- hsa-miR-17-5p
- hsa-miR-451a
- hsa-miR-10a-5p
- hsa-miR-503-5p
- hsa-miR-375-3p
- hsa-miR-373-3p
- hsa-miR-520h
- hsa-miR-222-3p
- hsa-miR-30a-3p
- hsa-miR-1-3p
- hsa-miR-17-3p
- hsa-miR-215-5p
- hsa-miR-320a-3p
- hsa-miR-744-3p
- hsa-miR-99a-5p
- hsa-miR-210-3p
- hsa-miR-214-3p
- hsa-miR-122-5p
- hsa-let-7e-5p
- hsa-miR-149-5p
- hsa-miR-9-5p
- hsa-miR-24-3p
- hsa-miR-15b-5p
- hsa-miR-130b-3p
- hsa-miR-372-3p
- hsa-miR-25-3p
- hsa-miR-18a-3p
- hsa-miR-16-5p
- hsa-miR-125a-5p
- hsa-miR-1914-3p
- hsa-miR-192-5p
- hsa-miR-106b-5p
- hsa-miR-30c-5p
- hsa-miR-24-2-5p
